Organism: Homo sapiens
Source: miEAA, NPInter precursor

microRNAs (4):
- hsa-mir-181c
- hsa-mir-181d
- hsa-mir-206
- hsa-mir-6766

microRNA set: AC083799.1
